Organism: Mus musculus
Source: miEAA, GO Annotations indirect mature

microRNAs (5):
mmu-miR-124-3p mmu-miR-125b-1-3p mmu-miR-133a-3p mmu-miR-150-5p mmu-miR-1a-3p

microRNA set: contractile actin filament bundle assembly (GO:0030038)
